Organism: Homo sapiens
Source: Harmonizome dataset DISEASES Experimental Gene-Disease Association Evidence Scores 2025
Set type: disease
Association: gene-disease associations by integrating evidence from experimental studies
Measurement: genetic association by data aggregation from genome-wide association and other genetic association studies

Genes (16):
- PHETA1 (PH domain containing endocytic trafficking adaptor 1)
- CUX2 (cut like homeobox 2)
- MYO16 (myosin XVI)
- FRMD4A (FERM domain containing 4A)
- TRIM77 (tripartite motif containing 77)
- TRIM49 (tripartite motif containing 49)
- TRIM64B (tripartite motif containing 64B)
- RREB1 (ras responsive element binding protein 1)
- SSR1 (signal sequence receptor subunit 1)
- CAGE1 (cancer antigen 1)
- TIMP4 (TIMP metallopeptidase inhibitor 4)
- SYN2 (synapsin II)
- ZNF648 (zinc finger protein 648)
- SGCB (sarcoglycan beta)
- LRRC66 (leucine rich repeat containing 66)
- SPATA18 (spermatogenesis associated 18)

Gene set: Osteonecrosis
Death of a bone or part of a bone, either atraumatic or posttraumatic. (Experimental Factor Ontology, EFO_0004259)
